Organism: Homo sapiens
Source: Harmonizome dataset GeneRIF Biological Term Annotations
Set type: biological term
Association: gene-biological term associations from literature-supported statements describing functions of genes
Measurement: association by literature curation

Genes (1870):
CLCN1 ATRX ZEB1 TOR1A ALDH7A1 CHGA WRN CDH13 PRDM5 SRSF1 SELE SKI PSMB8 PMP22 TWNK NDUFAF1 IDS EPG5 PACRG GSTO1 KPTN HIBCH NDP IMPG1 CD70
EGLN1 KCNE5 PCYT1A ABCB6 POT1 PNPLA6 BMP15 KLHL40 FKBP10 SERPINE1 RAB3GAP2 UVRAG BSND PQBP1 CD40LG IFNB1 OPRM1 NPPB RS1 TNNT2 INPPL1 SLC26A3 NOD2 SPTLC2 IL6R
IFT172 NPBWR1 IFNL1 CRX PLA2G6 APOE TSHZ3 SLC22A12 FTO CXCR4 KDR OTX2 NEWENTRY SPATA7 F3 TG TRAPPC2 VSX2 NGFR STAT3 ALK HNF1B PGRMC1 KDM6A DRD4
MAMLD1 BOLL FOXE3 CCNL1 MAT1A TNFSF10 MT-ND1 PLEC GGT1 EDN1 LHX4 ADAMTS18 ORAI1 FOXO3 THPO PTPRD MIF BMPR2 STAT4 SCN1B LECT2 SNX14 COL2A1 CERKL FH
NIPBL ACTG2 RET MAPK13 NPHS2 PCSK9 STIL ESCO2 HSPB1 ACTL7A FASLG SOCS3 RAB27A PDK3 NPR1 SMAD3 FOXF1 KIT LIX1 RPS6KA3 ANK2 SEMA3A CEP83 EPO CACNA1C
XYLT1 DYNC1H1 SMAD4 PEPD SLC39A4 FBN1 PLAT SYNGAP1 NDUFAF5 COL6A2 CDA WNT4 SLC12A1 MIR184 SERPINA1 ALG14 BMP4 ATM TIMP3 GFI1 SPP1 RYR2 MAP3K4 MAPT TBK1
SLC20A2 TPMT IYD PRDM1 STUB1 ADH1B ANO5 PLP1 ALAS2 BUB3 GCM2 NOBOX MYO5B ARID1B LHX3 NYX SMN1 ERCC6 TPM1 AAAS HADH RAD21 NKX2-6 PJVK SRA1
CTSD MLC1 IL2 HCCS SURF1 DLL3 MID2 TRPC6 CRB2 DNAAF11 DYRK1A INPP5E ITGAL DNAI2 ODAPH SLC34A2 CYP2C9 SERPINC1 EGFR WT1 IRF6 DMD PASK TFPI2 TNP1
ATP7A FOXO1 DNMT3A ILDR1 LITAF CHST8 F8 FGF3 POLR3B RLN1 CAPN1 MCM4 EYA1 TMPRSS3 HOXA9 TRIP11 IL13 NIPA1 MT-TS2 NFKB2 CLCN2 DDN COL1A1 MLH3 JAK3
FGL2 EIF2AK4 SNRNP200 HESX1 CD59 AGO2 TAF15 CD86 KRT5 ANO3 SIRT1 FREM2 ATP5PO KCNJ13 MESP2 STK11 DKC1 ORC1 OGG1 IL4 PLOD3 GATA2 TWIST2 XYLT2 CFL1
PSEN2 LAMB2 SLC26A2 SERPINF2 SMC3 CYP2J2 FLT1 CBX5 SAMHD1 SRD5A3 WWTR1 TSHZ2 KIF7 VMA21 SCNN1B NFE2L2 LEMD3 SPINT2 CACNA1A GDAP1 LRRK2 CEP41 COL6A1 FRAS1 KATNB1
OCA2 GPD1L TGFBR1 PRDM16 DLX2 PIK3CG TGFBR2 RXFP2 SLCO1B1 CIZ1 KIF5A HDAC2 CASR ATP7B MS4A1 DDHD2 ICAM1 PIM3 GJD2 PCDH15 TRIM32 EDNRA PHB1 EPAS1 TRPV4
MYBPC1 BANF1 RPE65 NRAP DLD PHKA2 PRPH2 SLC1A3 NAA10 NDRG1 EPHX1 ABCA4 EPHB1 TNFRSF10C LDLR KCND3 PNPO MMP3 APOA5 BRCA1 TTLL5 SFRP4 ACTA1 ACTB BOLA3
CYC1 EPB41 SOX9 SF3B1 FZD6 SLC4A1 HMGB1 SELENOW HK1 FTL KCNJ11 PI4K2A CCR5 TNPO3 SGCE SELENON UMOD MYO1E CCR2 ERCC8 SCN5A FGFR3 KCTD7 DMP1 CRTAP
SCN2A CACNA1F ALX4 L1CAM HNRNPA2B1 GNLY ITK SLC2A2 ENO1 SPRTN FLNA KCNT1 CCN1 ATXN3 SSBP2 APC GJA1 IGF2 IRAK4 UVSSA CYB5A TP63 LAMA4 H19 DDC
FGF23 CRP NFU1 NEFL TSHB ABCC8 HGF LCK GHRH BAP1 DHX9 EIF2B5 SRD5A2 FEZF1 SLC26A4 PPIB CDK12 MIR328 FANCC CHFR FAM20A CCNA2 NQO1 BMP3 NDUFAF3
RIPK4 STAR NMNAT1 GATA6 HSPD1 PHOX2B ETFDH ASB10 CADM1 OPN1LW DYSF MIR183 INVS NSD1 NDUFAF4 MUC16 PRDX1 PROK2 ACLY SRY STXBP2 ADAMTS13 HOGA1 MT-TE ACP1
CXCL12 COA8 NPFF LUC7L3 MTOR NF2 MYC BAG3 SPDEF LRAT ZFPM2 KRT10 INF2 LAMC3 POU3F4 SIX1 SLC26A5 CALR PANK2 LYN GRIN2B MT-CO2 ADAM17 CDKL5 GATA4
SLC5A1 TSC2 SEC63 ANXA1 C1GALT1C1 SERPINB7 TIMP1 PKP2 EFNB1 ACE GPR143 RHO DGKE PDC PDGFRB ADGRG1 PITX2 ITGA8 GP1BA DNAJC13 FRMD7 GHR LEPQTL1 PLAU KCNC1
BBC3 MYH2 ARHGEF1 PRPS1 PLA2G4A WFS1 HBG1 COMP SMOC1 TPM3 AKT2 PAX9 SETD5 FLI1 LPP MUTYH DPY19L2 RAD51 PRL GRIN2A PTCH2 MIR17 UPK3A ODAD1 PPP1R13L
ABCD4 CHRNA2 TNFRSF10A FAM111B PSMC3IP DAZ1 TGM1 ALDH1A2 ELOVL4 TNFRSF10D PABPC1P2 ACADS BUB1 EIF3A PEX1 DAZ4 PCNT SOD1 NRL NPHP4 PRM3 AURKB MMACHC TBC1D24 TREX1
CAPN5 ANG AGER TTR CHI3L1 CTLA4 IREB2 SELENOP SLC26A8 HSD11B1 PAX6 DOK7 VAPB GRK7 CHRNA6 IL7 GPC6 MSH2 HOXA11 SLC30A10 ANKRD1 SPTAN1 EP300 AP2S1 GCK
GMPPB MIR30E LPL TSHR DLX3 MYH6 SAG ALMS1 CYP7A1 WNT1 FLVCR1 IRS1 DOCK8 LILRB2 SIGMAR1 BDNF LMAN1L FTH1 IAPP MIR196B AFG3L2 MCFD2 PIK3CD FGF13 PRKAR2A
AZF1 SLC22A2 EQTN HSPA8 MFN2 MEF2A ALDH1A3 SLC2A1 LHCGR GGCX NLRP14 STIM1 EYS TCF4 PTGDR2 SCRIB SFTPB FLNC PTPRG RAB3GAP1 NPHS1 WDR19 TPM2 GLA GNAO1
TNFRSF13B HEPACAM ETS1 ESRRB ACTG1 CNTN4 TPO APOB PML TDO2 MYH3 CAPN3 HBB MECOM GUCA1B ERCC4 HSPA4 ZFP57 CCL5 GP1BB SOS1 RNR2 WASF1 NPM1 CYP11B1
ATP2C1 SLMAP ADIPOR1 WIF1 COL1A2 KCNJ5 PIGM FXN SERPINB5 ADRB2 NOS2 MAN1B1 SMARCA1 PAX8 MICU1 TOPORS HPS1 PRSS56 HOXD13 MAP2K2 GFPT1 IRAK1 COL17A1 AP3B1 COLQ
CHEK1 PLPPR4 FECH GJB3 CLCN5 CCN2 MMUT VWF UBR5 DYNC2I2 KEL PRKCD ASXL1 LRTOMT RPL21 RHOA PRICKLE1 AGTR1 USH2A AGGF1 GTF2IRD1 MBL2 FOXG1 TACR3 ADAM10
PARK7 BLK ADAR VEGFC HBA2 FMO3 TRPS1 ELANE UCP2 ABO PRKG1 SPAG16 SERPINF1 IKBKG SUZ12 NTNG1 ICAM2 CXCR5 SLC25A4 PRF1 SOX2 GLC1C CP B4GALNT1 NUDT1
SFRP2 CELSR1 PIK3CA GZMH DGAT1 SNAP23 RARB PLCG2 AARS1 PROCR CRB1 PROC OPA3 RSPO4 ATR SORT1 PIN1 ARL13B ALDH6A1 MPZ PORCN ATL1 DFNA18 DIS3L2 SDHB
VPS35 RUNX2 GABRB3 NOTCH2 VHL TNC PTPN6 DSG2 FGGY NDUFB3 PLCD1 ARNT CXCL13 CCDC40 KCNK9 SHH CTSH MCTP2 GUCY2D TFAP2A KCNA7 EPOR OFD1 APOBEC3D FCER2
EME1 LDLRAP1 HMOX1 MASP1 TRIM36 MTM1 HTR4 BICD2 CRYGD SNTA1 LMNA LGI1 NTF4 RBCK1 VCP HP SH3TC2 APOA1 PTGS2 CHMP2B F2 LHX2 MED12 GLYCTK MST1R
VEGFA FDPS F7 TEAD1 TH CDH1 TREM2 CYP1B1 CYP3A4 EZH2 KCTD1 BAK1 TXNIP NQO2 YBX2 PON1 FOXP3 PRKAR1A WNK1 ABL1 MMP1 RUNX1 STK4 COQ4 ADRB1
RNASEH2A PRDM9 PROM1 WAS MAP2K1 CDK5 LARS1 FAM20C HSD3B2 DCAF17 PTPRN2 CCDC39 EPHA4 EDARADD TMEM98 CCL11 MSX1 PRSS2 PITPNM3 FTSJ1 KDSR ISCU RBP4 SMARCAL1 NEUROG3
GRN POMT2 EIF5A DCX PEX2 OTOG SACS ZC3H12A RETN GTF2A1L DPAGT1 RYR1 GDF15 KRAS CRPPA LHB COL3A1 PTCH1 SPINK5 SERPINI1 HTN3 MYOT ADAM8 NR0B1 METTL23
LCA5 JAK2 CD274 XPO1 GNS NOTCH1 TOP2B CA5A DIABLO PPARD ADA2 FIG4 HOXA1 PRKCE SPG11 SESN1 THBS1 CD4 TAL1 TF TSC1 SKIC3 SPTBN2 DYNC2I1 CD24
PTHLH NEUROD1 PRM1 PTPRO LETMD1 LPIN2 SERPING1 SUOX GATA1 SEPTIN12 TFRC MGMT CCNQ PRG2 CSRP3 HAX1 HPS3 GBA2 TGFB2 ITGB1 AKT1 KLK3 PIEZO2 MIR499A ADAMTSL4
SLURP1 UNC13D UPF3B DSPP BCR TIMM8A SLC6A5 ESR1 TNFRSF4 GJC2 SCO2 DEL17Q12 WWP1 SOCS1 GSK3B LEP APOBEC3A ITGB1BP1 NKX2-5 PKLR MIR145 RPGRIP1 INSR ARX THAP1
DCLRE1C PTPRC MAPK9 GDI1 PDE6C IFIH1 CATSPER1 ACAN NDUFAF6 BSCL2 MLH1 ADAM12 SPR PXDN ARMC5 FGFR1 NPHP3 ALOX12B DNM1L CSF1R CKAP2L LTK NDUFB9 RHD IL33
GRM6 DNAH5 MYH9 SMAD2 HADHB MAP2K4 MAD2L1 MOCS2 OAZ3 DEFB4A LRP5 SELP TBX15 TET2 PPARG TCTN3 ESR2 TCOF1 TBX4 FAS PLCZ1 TUBB4A TNXB CHEK2 AHDC1
MPO SFTPA2 MAPK14 ANOS1 YES1 ELAVL1 MYCN FLNB ABHD12 XPC SHANK3 PWAR5 YARS2 SLC1A1 FBLN7 VPS54 CASQ2 RPGRIP1L KCNQ2 ERO1B RNASE3 PCBD1 IGF1 NPR2 TTBK2
INS TMC1 HNRNPA1 RGN RPS6KB1 CEL BIN1 NEK8 FAN1 COL9A1 TLR4 KIF1A IRF8 TRA2B IL31 IGSF1 TP53BP2 CBY1 KCNK2 UGT1A1 SFRP5 SNAI1 CETP DNAJB6 TARDBP
APOBEC3F NLRP3 MT-ATP6 HMCN1 ARSA PRRT2 PTK2 EVC2 RARA HCN1 PLAUR WIPF1 MT-TL1 ZFAT VAX1 DPYD HFE KCNV2 RAP1A F5 DNM2 PTPRQ PRKN UBE2A E2F1
SNRPE FOXP2 BECN1 IGHMBP2 TTF1 SEPSECS GARS1 RETREG1 ARG1 ACVR2A CCDC88C MMP14 PTPN11 ATXN10 ACO1 GTF2I RASA1 MYBPC3 NF1 COQ2 IL5RA PAX2 SREBF1 DNM1 GPT
ARL2BP DNMT3B SHOX BEST1 SP110 ROBO2 ATP2A2 PALB2 DMRT1 BRAF SLCO2A1 KCNE2 SELPLG GPS2 GH1 CDK8 FGFR2 BMI1 ODAD3 RPLP0 KIF6 RIGI SCN8A TMX3 GABPA
RAD9B CCBE1 PTGDS VANGL1 HARS2 SETX ELAC2 SLC35A2 CLDN9 DIPK2B FLG ACSF3 PRM2 H6PD LOXL1 DUSP6 HCRT ZIC2 EVC BMPR1A SLC4A3 ERAP2 CHRNE TAPBP RAD51B
KANSL1 IL22 LTBP4 PLCE1 SAA1 SUCLA2 IL1B PF4 PSEN1 MYOC TNNI3 SYT2 PGAP2 ANXA2 LIN28A ALOXE3 RD3 RAC1 ITPR1 SDHA FGF9 MUS81 BSX DDIT3 TWSG1
MFRP CD44 ANKRD11 CLU DIPK2A TLR2 CARD14 RAG1 SYNJ1 MAD1L1 UBE3A AGPS TP53 DARS2 IRF9 OSM ACTN2 KRT6C PKD1 HOXB4 MT-ND5 SLC52A2 IL21 SLC27A5 UIMC1
SFXN4 EPB42 MYO7A TRIM5 PDX1 KIF21A PDYN FKTN MAPKAP1 ABCC1 PTEN RWDD3 NR5A1 GSS USP26 MACROD2 BFSP2 FMN2 FBP1 CHRNB2 THRA IL18 MPL SFRP1 NRAS
REL MECP2 LPIN1 FLCN OPA1 OPLAH ATP13A2 APOBEC3G EIF4G1 IMPDH1 ASPM NDUFS1 RAX TUBB1 HAMP VPS29 IL6 COL25A1 TYRP1 DHDDS CFTR COL4A1 MAK LTBP2 CYP2E1
SLC22A1 CTC1 TSPEAR HEXB NOS3 GPRC6A ADIPOQ STX11 IFNA2 DRD2 STXBP1 WDR45 MEFV DOK1 SAR1A HTT CBS PTPN1 MEF2C TERT LHX1 KAT5 MSX2 B2M IDO1
DARS1 DPYS GORAB ARHGAP31 NKX2-1 MYH14 WHRN REC8 PRPF3 COL4A5 AR COL6A3 EXT1 ABCC6 KRIT1 TLE5 ABCB1 TRAPPC9 HSD17B10 LALBA NR4A2 CCND2 COL9A2 CSPP1 FBXW7
SLC40A1 NHS HMGCL GNAL APOL1 LRBA NAPSA CABP2 APP GABRG2 DYM LAMA1 IL7R IGFALS ADIPOR2 CCND1 SLC2A9 HSD17B3 KLK1 CSF2RB BRMS1 VKORC1 PRKDC TPP2 MTHFR
CTSB IDH1 STAT1 CDON ECT2 PIGV RNU4ATAC CREBBP ECM1 CHMP1A FZD4 EFHC1 KCNJ10 SLC8A1 ZNF469 DNAH11 SMCHD1 CWF19L1 PRKAG2 PIGT OPN1MW IMPDH2 TMEM70 GJB6 VANGL2
EGF SCN3B ATAD5 GBA1 LRPAP1 GJB2 FXYD3 MYO15A MEGF8 DSP COCH PSIP1 CRBN F13A1 ECHS1 AURKA WNT7A PTH1R CDX2 ENG AKR1D1 PDE4B ADCY5 TYR MBTPS2
TULP1 H2AX DYNC2H1 PIGA TBX19 IMPG2 ADRA1A CAV1 UBIAD1 PRNP JUN SMC1A FOXC2 COL4A2 CYP4F2 FANCL SLC17A5 GJB1 ABCB4 CYP7B1 WNK4 RTEL1 SIL1 HDAC8 CREM
PIK3R1 COL11A1 SLX4 FKRP HIF1A SPAST GRK1 TBX5 CDC20 FLT3 MRPL3 CREB1 KCNJ2 AQP5 ACKR1 TACSTD2 PER2 NCK1 TYROBP F2R CYB5R3 CACNA1H GNE TBC1D20 PGK1
RAC2 SLC7A5 TNFAIP3 AVP GHRHR RHBDF2 C7 SLC9A6 NPAS3 CHN1 DNMT1 XDH RBFOX1 F10 DEPDC5 CNN1 HTRA2 TGFB1 CBX2 SP1 AFP PLEKHG5 ALG2 KCND2 NRGN
HSPG2 ANLN RMRP ACTA2 SNCAIP GABRA1 SLC52A3 AIFM1 MUSK CFH DAZ3 MUC1 GHRL MIA MEN1 STAMBP TAS2R4 NDUFS4 AHI1 HNF4A FSHR EMD TYK2 CXCR2 COL7A1
KRT86 GSTT1 WDR62 ZEB2 PYCR1 B3GALNT2 MT-ND6 KCNQ1 HOXC13 GABRA6 HSD17B1 LMAN1 PRSS1 ATXN2 DLX1 NTRK1 PDCD10 CYP24A1 ZMYND10 TJP2 POLR3A CHD2 PROS1 DNAI1 HSD11B2
IFNA1 TMEM231 ABCA1 PRDX3 GSTM1 PRMT8 RBM14 DKK3 KCNN4 CDHR1 MAB21L2 PFN1 MIR424 PRKCSH SOX10 CDKN1B ROGDI CFHR5 MC4R WDR36 AQP2 FSHB NAGS C3 GIGYF2
DYRK1B RAMP3 FXYD6 TDP1 THBD CSF2RA OTOF SLC45A2 SPG7 IFNG ATP4A CCNT1 TM4SF5 CSF2 COL9A3 SLC4A11 ALS2 ITGA5 BGN CSTA TSLP SERAC1 SLC6A2 MTRR HAND1
FERMT3 MDH1 ERAP1 SEMA7A NR1H2 VSX1 CCNG1 NAIP PLA2R1 MMP2 RDH12 MARS1 PMS2 SCN1A RBM25 ERCC2 CEP290 GP6 CYP3A5 BAX NLRP7 LIPT1 GNAT2 S100A9 ADRA2A
CACNA1S MAPK12 SLC25A38 TRPM6 HDAC6 RASGRP1 IHH VPS13B HPGD KRT14 SPTLC1 EIF2AK2 SCNN1G OFCC1 AGK TRPM1 FATE1 SLC7A8 DECR1 CDH23 OPTN MAP2K7 TNFSF11 IL36RN MYSM1
FKBP4 SRC RALGAPB CNTN1 DNAJB2 HOXB2 GNPAT WASHC5 BSG SUFU FANCB MIR19A PLK2 PRMT1 CYSLTR1 TRPC3 TUBA1A REEP1 ITGB6 PCDH19 ARRB1 RARG LPIN3 COL5A1 AQP1
KCNA3 DBN1 YWHAG DSC2 SEMA4A SYN1 IGF1R CD79B HRAS TBX2 NTRK3 CDH2 NAMPT ACVRL1 KLHL7 ERBB2 PLN IQCB1 BBS1 YAP1 RBP3 MARVELD2 DIO2 FGF7 BACE1
TSPAN12 GSX1 MME MIR2861 GGN ATP1B1 UBE3B IGFBP1 ITM2B PLA2G5 CHN2 CHD7 ECEL1 USP2 XIAP TBP PRKACA PRMT3 CTNS PTH ATP1A3 SLC35D1 LIF GALC SLC22A5
VPS26A PHOX2A FUS USH1C CYP2C19 EXT2 CD55 USP18 HCN4 SLC3A1 PITX1 MGME1 GLRA1 FLT4 HTR2C ACTN4 SLCO1B3 KMT2D GBE1 MT-CO1 BRWD3 DEAF1 KCNC3 FREM1 BRCA2
PRPF31 PITX3 EVL AMER1 ACTN1 CDKN2A AICDA MEIS1 C5 CSF1 SLC38A8 MAF SCN9A G6PD BMP2 CASK SLC6A8 GLB1 GCH1 SOD2 ADAMTS17 CTNNB1 DGUOK CYP2D6 SH3BP2
PARL KLF1 FGF14 CXCL8 TTN GNAS AP4B1 CPB2 SCN4A TRPV1 G6PC3 PCARE PROKR2 ELN CNGA3 STAG2 MTG2 MMP9 COL4A3 RAB7A POLG NDE1 FHOD3 CCNE1 CYP11B2
UGT1A7 PURA MC3R FBXO7 CA2 MFSD8 PHEX TNFRSF10B HBG2 SETBP1 ITGA2B FGF8 RRH GLI3 PTF1A MEGF10 ANKH IDH2 DPP6 LDB3 TBX1 ADAMTS10 GSK3A CYP21A2 RDH5
SZT2 CDH8 GPX4 GPR3 PGR SGO1 CDKN1A PLEKHG4 TNFRSF11B ITGB3 BCL6 S100B LCAT DES SLC27A4 SPINK1 AXIN2 SOX5 CAV3 RSPH4A MET KITLG RAB28 MAPK1 PTDSS1
FAM161A RAPSN VDR PLOD2 IL10 PIEZO1 NODAL CBL DHTKD1 RPGR ABCA3 CYP4V2 CYP11A1 UBQLN2 LIPE EDA PDGFB TRIM28 CUBN NFKB1 HLA-B PRPH PRPF8 SLC1A2 CLMP
FGA BID SDC1 NRG1 MCM9 MYH7 SKIL SARS1 SNCA BBS2 MSH6 TGFBI BCL2 FMR1 TNF CYP2A6 DKK1 COQ8A CDK19 KISS1R AGL TTC7A CYP19A1 MAPK8 AVPR2
SLC6A4 KMT2A MSLN ABCG2 P3H1 NANOS3 GDF5 SLC16A2 SKIC2 CEACAM3 SOX3 CNGB3 SYP KCNE1 ATP5F1A KCNH1 ODAD2 NFIX STRA6 CCNDBP1 FHIT PROP1 TIAM1 PINK1 C9orf72
POU1F1 MOG CHRNA4 GNRH1 DAZ2 UBQLN1 SQSTM1 RNASE2 SSB BTD GDF9 BCL2L1 GNA11 SCNN1A TINAG KCNH2 PER1 MT-CYB HNF1A CYLD

Set: cause
